response to sodium phosphate
Macaca mulatta, Gene Ontology annotations

Any process that results in a change in state or activity of a cell or an organism (in terms of movement, secretion, enzyme production, gene expression, etc.) as a result of a sodium phosphate stimulus.

Identifier: GO:1904383
Parent terms: is a response to salt
Aspect: biological process
Evidence codes: IEA electronic annotation

Genes annotated directly: involved in, IEA (4):
- ALPL (alkaline phosphatase, biomineralization associated)
- ANKH (ANKH inorganic pyrophosphate transport regulator)
- EDNRB (endothelin receptor type B)
- FGF23 (fibroblast growth factor 23)
